Organism: Homo sapiens
Source: miEAA, miRPathDB GO Biological process mature

microRNAs (2):
hsa-miR-93-5p, hsa-miR-3939

microRNA set: lysosome organization
